Pathway: Signaling events mediated by Hepatocyte Growth Factor Receptor (c-Met)
Species: Rattus norvegicus
Database: NCI-Nature Pathway Interaction Database, Enrichment Map gene sets
Note: members projected from human orthologs

Genes (74):
Eif4e F2rl2 Pxn Mapk3 Plcg1 Ptpn11 Kpnb1 Muc20 Inppl1 Map2k1 Mapk1 Sh3gl2 Hgs Gab1 Nck1 Numb Map2k2 Crk Sh3kbp1 Rac1 Map3k1 Rhoa Ptpn2 Rab5a Snai1
Sos1 Nck2 Ets1 Rin2 Akt1s1 Mtor Prkci Pak1 Pak4 Ctnna1 Met Cbl Arhgef4 Bad Rap1b Ptk2 Ptpn1 Hras Shc1 Mapk8 Src Apc Pak2 Map2k4 Pdpk1
Pik3r1 Mlst8 Akt2 Rap1a Crkl Rptor Raf1 Ptprj Eif4ebp1 Akt1 Egr1 Bcar1 Inpp5d Cdh1 Arf6 Grb2 Jun Hgf Prkcz Eps15 Pard6a Gab2 Ctnnb1 Ranbp10
